# ESR1 (estrogen receptor 1) (part 4 of 12)

Organism: Homo sapiens
Source: UniBind robust binding sites
Method: ChIP-seq peaks with a well-placed motif match, within 1000 bases of a transcription start site; from most of the collection's experiments

Genes with a site, most supported first, continued:
ENSG00000279259, AC120024.1, NPTX1, ENSG00000279692, NPLOC4, DCXR, MIR6787, THOC1, ENSG00000263884, CEP192, ENSG00000266969, ENSG00000280365, SMAD2, ENSG00000278891, AC015819.2, HSBP1L1, ENSG00000267530, LOC101928450, MIDN, PLK5, LMNB2, FZR1, KDM4B, CERS4, YIPF2,
LDLR, ENSG00000289985, ENSG00000268790, ANO8, MVB12A, PGLS, PGLS-DT, GDF15, ENSG00000064489, RFXANK, BORCS8, ATP13A1, ZNF14, CCNE1, AC008798.2, PROSER3, THAP8, WDR62, ZNF793, ZNF793-AS1, MAP3K10, ENSG00000255730, CD79A, PAFAH1B3, PRR19,
DMWD, CYTH2, LOC105372430, LIN7B, RPS11, PRRG2, NOSIP, NDUFA3, OSCAR, ENSG00000268750, ZNF587B, ENSG00000228799, TTC32, ENSG00000271991, KIF3C, TMEM214, AC105398.1, LCLAT1, ENSG00000234690, RPS27A, CLHC1, REL, REL-DT, ENSG00000289943, CEP68,
PCBP1-AS1, LOC105374796, EXOC6B, MTHFD2, LBX2, AC022210.2, KANSL3, LIPT1, ENSG00000273155, ENSG00000289077, LOC105373514, TMEM87B, AC093675.1, AC012306.2, UBXN4, DARS1, DARS1-AS1, STAM2, AC079790.2, NR4A2, GPD2, PDK1, LNPK, DNAJC10, ZC3H15,
WDR75, ENSG00000288866, DNAH7, CRYGEP, ENSG00000231017, AC079610.1, RHBDD1, ENSG00000290086, ANKMY1, DUSP28, SEPTIN2, NSFL1C, UBOX5, FASTKD5, ADISSP, TRMT6, MCM8, ENSG00000286235, SEL1L2, MACROD2, AL121583.1, ZNFX1, ZFAS1, SNORD12C, ENSG00000277830,
AL109955.2, PCK1, RPS21, RPS21-DT, ENSG00000159216, AP001053.1, ENSG00000236519, COL6A1, MCM3AP, YBEY, MIR4761, ARVCF, TRMT2A, RANBP1, SDF2L1, ENSG00000253823, ENSG00000224277, SUSD2, ENSG00000231933, APOL1, ST13, XPNPEP3, CYB5R3, TRCR1, BX284656.1,
MAPK11, SCO2, ENSG00000144455, RAD18, TATDN2, CAPN7, COL6A4P1, TBC1D5, OSBPL10, GLB1, TMPPE, UBP1, SS18L2, WDR6, DAG1, HYAL3, NAA80, PDHB, FHIT, RPS18P6, BBX, SLC35A5, ATG3, NAA50, LINC00901,
ENSG00000274732, GSK3B-DT, PDIA5, LOC124909425, ATP2C1, MRPL3, LOC105374114, CDV3, ESYT3, PIK3CB, COPB2, COPB2-DT, ATP1B3, HLTF, HLTF-AS1, EIF2A, AC104472.5, ARL14, ENSG00000241636, AC069243.1, TNIK, ENSG00000279673, C3orf70, AC024560.5, RUBCN,
PCGF3, TMEM175, GAK, SLBP, S100P, TRMT44, ZCCHC4, TXK, TMEM165, POLR2B, CXCL8, STBD1, ENSG00000289515, CNOT6L, FRAS1, LOC101928893, METAP1, DNAJB14, AC004063.1, GSTCD, CYP2U1, CASP6, NEUROG2, AC053545.1, LINC02615,
GUSBP5, ARHGAP10, SH3RF1, BRD9, TRIP13, ICE1, ICE1-DT, MTRR, FASTKD3, MIR4458HG, CCT5, ATPSCKMT, ZFR, ENSG00000248587, OSMR, ENSG00000249740, ANXA2R, MRPS30, ITGA2, AC106822.1, SREK1IP1, CWC27, KGD4, ANKRD31, SCAMP1,
TENT2, ENSG00000287180, RHOBTB3, CHD1, LOC100289230, EPB41L4A-DT, REEP5, LOC105379130, FEM1C, TMED7, TMED7-TICAM2, ENSG00000279584, SLC22A4, SKP1, TXNDC15, HSPA9, TAF7, LINC01844, PPARGC1B, RPL6P32, AC008703.1, PANK3, NQO2, NQO2-AS1, LYRM4-AS1,
SLC35B3, PAK1IP1, C6orf52, LINC01015, HLA-B, ENSG00000271581, VARS1, BRD2, TAF11, MAPK14, KCNK5, FRS3, PEX39, CUL7, TNFRSF21, ZNF451, SMAP1, ENSG00000229862, ENSG00000233797, ENSG00000228624, RWDD1, ENSG00000289304, ENSG00000286299, NCOA7, ENSG00000226540,
ENSG00000220660, CITED2, LRP11, FBXO5, AL080276.2, OPRM1, ARID1B, TMEM242, ENSG00000271040, ENSG00000286805, GET4, ZFAND2A, ZFAND2A-DT, LOC105375303, EIF3B, RBAK, RBAK-RBAKDN, ENSG00000290835, HDAC9, AVL9, ANLN, CHCHD2, ENSG00000286456, ENSG00000289177, TMEM248,
MLXIPL, ENSG00000237620, SRRT, AP1S1, ENSG00000233705, CAV2-DT, AC073323.1, TRBV30, ENSG00000289938, FAM131B-AS2, ATP6V0E2, ATP6V0E2-AS1, KCNH2, DNAJB6, FAM86B3P, PPP1R3B, ENSG00000248538, CSGALNACT1, POLR3D, MIR320A, DUSP4, ENSG00000271938, ENSG00000289603, NSMAF, ENSG00000245910,
PEX2, ENSG00000288756, LINC01607, RPS5P5, AC009812.1, AC022778.1, LOC100420845, RGS22, SLC25A32, DCAF13, KCNV1, ST3GAL1, ENSG00000261220, ENSG00000289741, THEM6, LNCOC1, EEF1D, TONSL, INSL4, UHRF2, KLHL9, UBE2R2, TMEM8B, EXOSC3, ZFAND5,
ENSG00000288865, MIR6854, RNU6-492P, TMEM245, HSDL2, INIP, GTF3C4, DDX31, SNORD24, COL5A1, MRPS2, PIERCE1, ENSG00000289237, SMS, LOC124900492, WDR45, MPV17L2P1, LAS1L, TNFRSF18, CAMTA1, LZIC, NMNAT1, AL357140.2, SZRD1, AL137802.2,
ENSG00000285853, HSPG2, ENSG00000229239, RHCE, STMN1, MIR3917, KHDRBS1, BMP8A, AL139289.3, NSUN4, SCP2, NDC1, DHCR24, AC096536.2, GNG12, CTH, SH3GLB1, CLCA4-AS1, VTCN1, PIAS3, RNVU1-22, H2BC21, POGZ, SPRR3, JTB,
JTB-DT, ADAM15, EFNA4, EFNA4-EFNA3, ARHGEF2-AS1, ETV3, DUSP12, LRRC52-AS1, RABGAP1L-AS1, STX6, ENSG00000288925, ENSG00000288934, PPP1R15B, AVPR1B, AVPR1B-DT, PFKFB2, DTL, INTS7, TLR5, ENSG00000289602, CDC42BPA, LOC105373289, MRPL55, TRIM11, EGLN1,
SMYD3, IL15RA, AC044784.1, RPP38, RPP38-DT, LOC124906892, ZNF33B, LOC105378268, ALOX5, AC067751.1, ENSG00000237141, SIRT1, SLC29A3, GLUD1P3, SEC24C, LOC124902453, NUTM2E, IFIT5, PCGF5, AL157396.1, TM9SF3, MARVELD1, R3HCC1L, SLF2, AL138762.1,
C10orf95-AS1, C10orf95, LOC107984265, GSTO2, PNLIPRP1, PDZD8, FAM53B, LRRC27, CARS1, AC108448.3, ENSG00000230593, RPS13, TSG101, ENSG00000289499, CCDC34, ENSG00000255207, RAG1, TRAF6, ENSG00000280331, TTC17, AC087276.2, CELF1, SLC43A3, MIR130AHG, OR4D7P,
FADS3, SNORD27, SAC3D1, CAPN1-AS1, CDC42EP2, TALAM1, FIBP, ENSG00000246889, RAB6A, AP002770.1, MOGAT2, THAP12, GVQW3, ENSG00000255115, CCDC83, ENSG00000279742, PIH1D2, NKAPD1, BACE1, PHLDB1, USP2, ENSG00000149557, STT3A, ARHGAP32, ZBTB44-DT,
ZBTB44, AC004803.1, ENSG00000291189, ENSG00000256969, M6PR, RECQL, GOLT1B, AC087239.1, ERGIC2, ENSG00000257599, RESF1, ENSG00000257852, PCBP2, HOXC9, CBX5, BLOC1S1, ENSG00000258311, ARHGAP9, ENSG00000256678, TSPAN8, AC124784.1, KITLG, LOC105369885, ENSG00000288102, LTA4H,
NUP37, TDG, ENSG00000288744, C12orf75, ANAPC7, AC125603.1, SPRING1, VSIG10, RNU4-1, COX6A1, ENSG00000111780, CCDC62, AC145423.3, AC055717.2, CRYL1, ENSG00000229609, ENSG00000288767, SPART, EXOSC8, DNAJC15, ENOX1, ENSG00000170919, DNAJC3, DNAJC3-DT, CLYBL,
ING1, PIP4P1, ENSG00000256081, ENSG00000259003, C14orf93, ENSG00000288820, SEC23A, SEC23A-AS1, MIS18BP1, SOS2, ABHD12B, STYX, KTN1-AS1, TMEM260, ACTR10, PPM1A, TRMT5, SLC38A6, DDX18P1, COQ6, FAM161B, TTC8, LGMN, SERPINA3, LINC02279,
ENSG00000276919, AL137779.1, ZNF839, ZFYVE21, UBE3A, ATP10A, BMF, MAPKBP1, HAUS2, LRRC57, ENSG00000285942, MAPDA, LCMT2, TP53BP1, DUT, DUT-AS1, DTWD1, FAM227B, AP4E1, ENSG00000273674, PRTG, TCF12, DIS3L, DIS3L-AS1, RPL4,
ZWILCH, TLE3, BBS4, HIGD2B, SKIC8, AC090607.5, ENSG00000259692, RPS17, MRPS11, MRPL46, MFGE8, UNC45A, RCCD1, ENSG00000258384, AC108457.1, CIAO3, SSTR5, SSTR5-AS1, ENSG00000259910, PGP, NAA60, SOCS1, COG7, LOC124903667, UBFD1,
EARS2, FBRS, AMFR, NUP93, AC010542.2, MIR6773, TERF2, AARS1, AC009053.2, PDPR2P, NUDT7, GCSH, ENSG00000260643, ENSG00000284512, MBTPS1, ENSG00000260018, ENSG00000262708, SGSM2, P2RX5, P2RX5-TAX1BP3, DHX33, ENSG00000244283, ENSG00000262990, MYH10, LOC101928266,
MED9, RASD1, ENSG00000290544, PYY2, AC061975.1, BLMH, NF1, MIR4733HG, MIR4733, AC243773.2, PSMB3, LASP1, GRB7, ACLY, SLC25A39, FZD2, KANSL1, NOG, MIR6080, ENSG00000289587, KPNA2, AC005332.1, WIPI1, CDC42EP4, CD300LF,
MIF4GD-DT, MIR6868, JMJD6, METTL23, TNRC6C, AC100791.1, ENDOV, RNF213-AS1, DUS1L, CSNK1D, WDR45B, ENOSF1, RN7SL39P, GNAL, MPPE1, AP001269.4, IMPA2, RNF138, ZNF24, RPL17-C18orf32, RPL17, SNORD58B, MYO5B, ENSG00000264340, RNU6-2,
AC027307.1, ATP8B3, CLPP, AC011491.3, PIN1, PIN1-DT, C19orf38, TIMM29, SLC35E1, LOC105372295, KCNN1, PDE4C, ZNF30, ENSG00000270876, TBCB, POLR2I, ZFP14, ZNF850, ZNF850-DT, MAP4K1, EIF3K, ENSG00000268510, ACTMAP, SNRPA, DEDD2,
ZNF575, PPM1N, IGFL4, BICRA, SELENOW, LIG1, ZSWIM9, ZNF114, GYS1, ZNF611, CACNG7, TSEN34, SYT5, ISOC2, FIZ1, ZNF772, ENSG00000268163, ENSG00000268266, ZNF837, TMEM18-DT, SMC6, GEN1, LINC01376, SRSF7, LINC01913,
LOC100506235, CIMIP6, PRORSD1P, PPP4R3B, PPP4R3B-DT, PNPT1, INO80B, INO80B-WBP1, HK2, CHMP3, RNU2-63P, LOC105374852, DUSP2, FAM178B, AC092675.1, UNC50, COA5, CKAP2L, WASH2P, PTPN4, CLASP1, NIFK-AS1, WDR33, RPL19P4, LYPD6,
NMI, GCA, ENSG00000213160, ITGA6, ENSG00000225205, OLA1, CERKL, SLC40A1, NEMP2, NEMP2-DT, MYO1B, MYO1B-AS1, NDUFB3, HYCC2, FN1, ENSG00000230695, CATIP-AS1, ENSG00000288819, ENSG00000286606, MFF, MFF-DT, GIGYF2, HJURP, ARL4C, ENSG00000233806,
SLC52A3, NOP56, MIR1292, LZTS3, KIF16B, PDRG1, ASXL1, ROMO1, NFS1, SRC, AL109614.1, DHX35, ENSG00000261431, AL023803.3, WFDC10A, PREX1, ENSG00000274760, ZFP64, MIMS2, EDN3, SYCP2, DIDO1, RBMX2P1, ENSG00000232855, UBE2G2,
TUBA8, ENSG00000283366, GNB1L, RTL10, THAP7, THAP7-AS1, CHEK2, RHBDD3, EWSR1, LARGE1, MIEF1, MRTFA, CERK, OGG1, ARPC4-TTLL3, ENSG00000289763, TSEN2, LOC105376975, AZI2, ZCWPW2, ENSG00000283563, RPSA, CXCR6, ZNF589, TREX1,
RHOA, TCTA, ENSG00000290318, PARP3, GLT8D1, SFMBT1, WNT5A-AS1, EOGT, ENSG00000244513, EIF4E3, AC112219.2, RPL24, SLC49A4, MIR7976, SEC61A1, SRPRB, CEP63, ENSG00000288700, RNU6-509P, TM4SF1, PFN2, PLCH1, GMPS, RSRC1, LRRC31,
PARL, RPSAP31, ENSG00000283765, MCF2L2P1, BCL6, RNF168, AC104825.1, ANAPC4, RBPJ, RELL1, SMIM14, SMIM14-DT, NOA1, SOWAHB, ENSG00000289379, BMP2K-DT, SLC10A6, SLC9B1, ENSG00000248740, TBCK, AIMP1, ENSG00000250938, RN7SL446P, FBXW7, MAP9,
PDGFC, CLCN3, GALNTL6, ENSG00000271538, LRP2BP, ENSG00000249679, MTMR12, MRPS30-DT, MCIDAS, ANKRD55-AS1, MAP3K1, ENSG00000288936, MARVELD2, ENSG00000249085, POC5, SCAMP1-AS1, JMY, CKMT2, SSBP2, AC123595.1, ARRDC3-AS1, MIR2277, ENSG00000224032, SNORA13, CCDC112,
SRFBP1, AC005355.1, CXXC5, CXXC5-AS1, WDR55, RBM27, RBM27-POU4F3, CSF1R, GM2A, MFAP3, FAM114A2, ENSG00000289170, LOC107986482, CPEB4, ENSG00000248929, HMGB3P22, MIR4645, BPHL, FAM50B, ENSG00000219993, KDM1B, AL022726.1, ZNF204P, ZNF391, H2BC17,
H2AC17, ABCF1, ENSG00000290047, ENSG00000288587, DDX39B, DDX39B-AS1, SNHG32, ZBTB12, PPT2, LEMD2, HMGA1, SNRPC, ENSG00000288747, BTBD9, SRF, ZNF318, POLR1C, COL12A1, ENSG00000280232, ZNF292, LOC124901355, RPS24P12, CCDC162P, AMD1, AHI1,
AHI1-DT, AIG1, PPIL4, PCMT1, CEP43, ACTB, AC006483.2, RPA3, GLCCI1, ITGB8-AS1, MALSU1, TRA2A, LINC03007, ENSG00000223813, ENSG00000227014, RP9, EEPD1, UBE2D4, SNHG15, SEC61G, SEC61G-DT, CCT6P1, CCT6A2P, KCTD7, ENSG00000284461,
GSAP, GNAI1, ELAPOR2, NPTX2, POP7, RN7SL549P, SLC26A4, ENSG00000230192, FOXP2, CAV2, RNA5SP242, AC083880.1, BRAF, EZH2, ZNF398, RBM33, RBM33-DT, AC009403.2, ENSG00000253993, EIF4EBP1, NKAIN3, ENSG00000285971, ENSG00000272192, ADHFE1, ENSG00000285791,
AC009879.4, ENSG00000247570, ELOC, PKIA, ENSG00000254027, IMPA1, MTERF3, PTDSS1, ANKRD46, EIF3H, ENSG00000253819, PUF60, ENSG00000287222, SLC39A4, KLF4P1, SAXO1, RRAGA, AL391834.3, DNAI1, FAM219A, VCP, ATOSB, TPM2, FXN, ENSG00000285130,
RNU6-1035P, ZNF189, ENSG00000289987, UGCG, ZFP37, PSMD5, STOM, LOC102723324, MIR4478, PSMB7, ENSG00000287782, ZNF79, DYNC2I2, DOLK, UCK1, SNORD36B, CAMSAP1, MIR3621, ARRDC1, ACE2, SYAP1, ZNF41, PRAF2, VCF2, OGT,
PGK1, DIAPH2, PSMD10, ATG4A, ENSG00000225689, LOC105373334, ATP6AP1, ATP6AP1-DT, MEGF6, TP73, CEP104, DFFB, ENSG00000225126, NPPB, PRDM2, SRARP, CPLANE2, SH3BGRL3, DHDDS, TENT5B, WASF2, LOC105376892, AL354919.2, BSDC1, TSLIG1,
MTF1, RRAGC, RRAGC-DT, RLF, CCDC30, ZYG11A, TTC4, ENSG00000237453, LRRC40, ZNF326, LOC124905716, ATXN7L2, KCNC4, KCNC4-DT, CD58, MAN1A2, ZNF697, GPHRB, VPS45, ENSG00000285184, RNU2-17P, LOC107985203, LYSMD1, ENSG00000163156, INTS3,
UBAP2L, LTAP1, TSACC, METTL25B, ISG20L2, POU2F1, TIPRL, AL031726.2, RABGAP1L-DT, CACYBP, LOC105371622, SOAT1, NPL, ENSG00000290066, RNF2, ASPM, PPFIA4, ADORA1, ENSG00000286619, IKBKE, PTPN14, MARK1, AL929091.1, LIN9, AL139288.1,
COG2, RN7SL837P, ENSG00000289057, CATSPERE, DIP2C, ENSG00000287023, AL596094.1, RBM17, ST8SIA6, ANKRD26, ZEB1, ZEB1-AS1, CREM, CCNY, ENSG00000271335, IPMK, ENSG00000234489, EGR2, RN7SKP202, LOC101928994, SAR1A, DDIT4, MICU1, ANXA7, BMS1P4-AGAP5,
BMS1P4, ENSG00000290737, MLDHR, PANK1, TNKS2, TNKS2-DT, IDE, TLL2, FRAT2, ENSG00000225850, RRP12, OGA, KCNIP2-AS1, LOC102724351, GFRA1, IKZF5, ACADSB, DOCK1, ENSG00000223528, MIR6743, IFITM2, ENSG00000288681, RRAS2, NUCB2, PRMT3,
CIR1P3, CRY2, MDK, PSMC3, PTPMT1, UBXN1, BAD, SF1, MALAT1, B4GAT1, RBM14, RBM14-RBM4, CPT1A, SMIM38, FCHSD2, RNF169, ACER3, AP003680.1, CLNS1A, DLG2, PANX1, TTC12, TTC12-DT, HTR3A, RBM7,
C11orf71, ENSG00000255663, DSCAML1, IFT46, DDX6, UPK2, ESAM, ESAM-AS1, FOXRED1, SRPRA, ERC1, ADIPOR2, TULP3, TSPAN9, NECAP1, ENSG00000256904, GOT2P3, EMP1, PLEKHA5, ST8SIA1, ENSG00000289928, ITPR2, STK38L, ENSG00000288971, KLHL42,
MANSC4, SINHCAF, CACNB3, DIP2B, SLC4A8-AS1, KRT4, SP1, HOXC11, HOXC-AS1, ENSG00000289854, MYL6B-AS1, TAC3, STAT6, R3HDM2, INHBE, MIRLET7IHG, KICS2, ENSG00000255866, HMGA2-AS1, RAB3IP-DT, ZFC3H1, THAP2, AC010201.3, APAF1, IKBIP,
SLC41A2, CMKLR1, C12orf76, GPN3, FAM216A, BRAP, ACAD10, TRAFD1, ENSG00000258244, TAOK3, SUDS3, LOC124903031, TRIAP1, GATC, NRAV, AC069503.1, ENSG00000256044, GTF2H3, EIF2B1, PIWIL1, RAN, SFSWAP, AC131212.1, PGAM5, ENSG00000273167,
CDK8, TEX26-AS2, SPART-AS1, KBTBD7, ENSG00000226519, SMIM2-AS1, LPAR6, GUCY1B2, ENSG00000279677, MRPS31P5, MIR17HG, MIR623, TM9SF2, PRMT5-DT, PCK2, TM9SF1, PRKD1, AP4S1, EGLN3, AL365295.1, DHRS7, PALS1, ENSG00000287385, ENSG00000258531, DCAF5,
EXD2, PLEKHD1, DLST, EIF2B2, TTLL5, ERG28, ENSG00000258566, TMEM63C, GTF2A1, GTF2A1-AS1, HISLA, ZC3H14, CALM1, AL135818.2, ENSG00000258774, IFI27L1, SNORD114-1, MOK, TMEM121, IGHV3-35, TUBGCP5, RAB27A, ENSG00000285253, TCF12-DT, MYO1E,
RPLP1, LINC02205, CELF6, UBL7, UBL7-DT, ENSG00000246877, ENSG00000284803, HDGFL3, ENSG00000291159, WDR93, PEX11A, NGRN, ENSG00000275674, IQGAP1, VPS33B, VPS33B-DT, AC068831.6, ENSG00000284946, AC012409.4, MIR1469, AC015660.5, RHBDF1, TSR3, GNPTG, FLYWCH2,
PAQR4, TIGD7, ZNF75A, ENSG00000263212, CDIP1, CLEC16A, VPS35L, EEF2K, NDUFAB1, RBBP6, AC009133.2, LOC112694756, ZNF689, ENSG00000289491, SETD1A, AC135048.3, ZNF668, FUS, CNEP1R1, ENSG00000260031, ENSG00000279889, LRRC36, NIP7, COG8, LINC01572,
GABARAPL2, KARS1, ENSG00000166848, CDYL2, CMC2, ENSG00000286221, ZNF469, ZC3H18, ENSG00000289151, TUBB3, AC092143.2, DOC2B, ENSG00000272911, TRPV3, ENSG00000262099, TXNDC17, KIAA0753, ACAP1, WRAP53, TP53, MIR4521, LINC00670, ELAC2, TBC1D28, SLC47A2,
LOC112267992, ENSG00000264029, SLC13A2, COPRS, TMEM132E, TMEM132E-DT, DUSP14, ENSG00000289110, KLHL11, MIR2117HG, MIR2117, ARHGAP27, EFCAB13, PHB1, AC006487.2, SPOP, AC027801.3, PDK2, ABCC3, SRSF1, ENSG00000266086, PRR11, SKA2, DCAF7, ENSG00000288894,
ARHGAP27P1-BPTFP1-KPNA2P3, LRRC37A3, BPTF, MAP2K6, KIF19, MIF4GD, EVPL, AC015802.1, LOC122455342, TMEM105, TSPAN10, HGS, ARL16, NARF, NARF-AS2, SMCHD1, MTCL1, AC027449.1, DSG2, CTIF, SMAD7, NDUFS7, TCF3, TLE6, TLE5,
EEF2, CHAF1A, LONP1, CAPS, AC104532.2, EVI5L, ENSG00000196605, UBL5, CDKN2D, ZNF653, ENSG00000267477, ZNF791, ZNF490, CALR, DCAF15, WIZ, TMEM38A, AC008737.1, ENSG00000269095, IQCN, LRRC25, UQCRFS1, UQCRFS1-DT, NUDT19, ENSG00000267475,
ZNF780A, AC005614.1, ENSG00000269749, MEGF8, SMG9, ZNF227, ZNF233, FBXO46, ARHGAP35, SACK1E, RUVBL2, PPFIA3, AKT1S1, KCNC3, SYT3, ENSG00000268336, LOC100133225, ETFB, FPR1, ZNF83, ZNF600, ENSG00000228323, LENG9, UBE2S, ZNF805,
TMEM18, ADAM17, ENSG00000271855, CENPO, PTRHD1, RAB10, EHD3, BIRC6, TMEM178A, PRKCE, FBXO11, ERLEC1, ENSG00000115239, ACYP2, USP34-DT, CCT4, APLF, FBXO48, SMYD5, FBXO41, DUSP11, GGCX, REEP1, RNF103, ENSG00000287362,
MRPS5, FAHD2A, AC079447.1, C2orf15, ENSG00000270699, RPL31, AC016738.1, TSLIG2, ENSG00000272994, MIR1302-3, ENSG00000287165, CCDC74A, LYPD1, CXCR4, MBD5, IFIH1, SCN1A, SLC39A10, MARS2, ALS2, SAILR, RNA5SP119, MREG, NHEJ1, CNPPD1,
STK11IP, ENSG00000226539, SCLY, GPCPD1, TASP1, KAT14, RBBP9, CST4, XKR7, PIGU, TTI1, RPRD1B, TOP1, PKIG, SYS1, WFDC2, RNF114, MIR4756, AL133232.1, MIR646, SS18L1, EEF1A2, ENSG00000275945, LTN1, ENSG00000156273,
ENSG00000238220, TMEM50B, MORC3, AP000692.2, TTC3, ETS2, PSMG1, LINC00323, RSPH1, RSPH1-DT, SUMO3, LSS, MCM3AP-AS1, C21orf58, ENSG00000289960, KLHL22, LINC01637, YDJC, ENSG00000253794, PRAMENP, GNAZ, HSCB, CCDC117, THOC5, NF2,
AL031590.1, ATF4, MCAT, LMF2, ENSG00000288831, MRPS10P2, BRPF1, TTLL3, RPL32, SLC6A6, RAB5A, EFHB, ENSG00000289130, OXSM, NEK10, TGFBR2, ZNF860, CMTM7, RNU7-73P, ENSG00000289558, TMEM42, MIR564, CDCP1, IP6K2, MIR191,
GNAI2, BAP1, ENSG00000280417, WNT5A, CEP15, SUCLG2, SUCLG2-DT, LINC00877, SHQ1, DUX4L26, RPL23AP49, VGLL3, CRYBG3, ENSG00000282527, MIR4446, GSK3B, RABL3, GTF2E1, KALRN, OSBPL11, RAB43, PXYLP1, RASA2, U2SURP, U2SURP-AS1,
SLC33A1, ENSG00000284952, LOC105374174, LINC00881, ENSG00000289409, PPM1L, TBL1XR1, ENSG00000237978, MCCC1, TMEM41A, TMEM41A-DT, NMRAL2P, MB21D2, LSG1, AC069213.1, NAA50P2, FYTTD1, ZNF718, AC079140.6, ZNF141, ABCA11P, POLN, HAUS3, ENSG00000290263, ENSG00000279859,
PGM2, CLOCK, FDCSP, DCK, COX18, RCHY1, THAP6, ANTXR2, PRKG2-AS1, HPSE, SLC39A8, PAPSS1, TIFA, ANKRD50, ENSG00000151611, TMEM192, CBR4, ENSG00000251445, WDR17, ING2, MIR4455, TPPP, ENSG00000289088, LINC02226, AC091965.1,
OTULINL, SUB1, LOC124900957, RPL37, OXCT1, ENSG00000188850, AC122694.1, ENSG00000251368, GPBP1, ERCC8, NDUFAF2, PTCD2, ENSG00000289924, ZBED3, AP3B1, HOMER1, FBXL17, ENSG00000286503, ATG12, AP3S1, DTWD2, CCNI2, ETF1, ENSG00000289155, CTNNA1-AS1,
HBEGF, GRPEL2, ENSG00000285736, DCTN4, LOC100420127, HAVCR2, CREBRF, LOC102724551, RNF44, NSD1, NHP2, ENSG00000289726, MAML1, MIR4638, DUSP22, ENSG00000287265, EXOC2, LINC01011, RREB1, DTNBP1, STMND1, KIAA0319, CARMIL1, ENSG00000291338, H2AC10P,
H2BC10, ENSG00000290789, POLR1HASP, SNORD48, SLC44A4, EHMT2-AS1, FKBPL, ZBTB9, ENSG00000274259, MIR7111, OARD1, BYSL, MED20, ENSG00000288721, TBCC, CNPY3, ENSG00000287825, ENSG00000287055, TRAM2, TRAM2-AS1, ELOVL5, UBE3D, PGM3, RWDD2A, ENSG00000111850,
EPHA7, SEC63, LINC02527, HEY2-AS1, MYB, RAET1E-AS1, RSPH3, TAGAP-AS1, AL606970.5, DACT2, WDR27, C6orf120, ENSG00000285733, LINC03014, LINC03015, ENSG00000288792, OSBPL3, HIBADH, CHN2, PRR15, KBTBD2, DPY19L1, STARD3NL, RNU7-35P, STK17A,
YKT6, LANCL2, MTDHP1, RSBN1L, APTR, TMEM243, ENSG00000288889, AZGP1P1, TAF6, CNPY4, PPP1R35-AS1, LRCH4, FBXO24, MYL10, ENSG00000243352, DNAJB9, THAP5, TNPO3, TPI1P2, UBE2H, ENSG00000244036, LRGUK, CNOT4, TMEM178B, ZNF786,
KMT2C, NCAPG2, PEBP4-AS1, PLPP5, FGFR1, CEBPD, RGS20, YTHDF3, ENSG00000270673, PDE7A, LINC02235, CIBAR1, RPL34P18, INTS8, UQCRB, UQCRB-AS1, ENSG00000253666, AP001330.1, ENSG00000282989, UBR5, ENSG00000241385, UTP23, KLHL38, PSCA, RHPN1,
GSDMD, AC105219.2, HGH1, RANBP6, LINC02851, LURAP1L, NFIB, CNTLN, ACO1, TZMP1, FANCG, HINT2, AL512604.3, EBLN3P, ENSG00000176007, ENSG00000243085, CARNMT1, FRMD3, RMI1, ENSG00000289123, SPTLC1, TRMO, AL499604.1, NANS, MRPL50,
CT70, ELP1, ABITRAM, SET, NUP188, MED22, ABCA2, SAPCD2, LRRC26, ENSG00000219870, WWC3, NHS, AL591503.1, ENSG00000196741, PQBP1, TFE3, YIPF6, ENSG00000289038, DLG3-AS1, ENSG00000228275, AMMECR1, DCX, PLS3, EMD, LAGE3,
SSU72, ACOT7, AL031848.1, TAS1R1, SLC25A33, CTNNBIP1, DRAXIN, MFN2, AL096840.2, FBLIM1, HNRNPR, STPG1, SESN2, ENSG00000289291, HCRTR1, TMEM35B, ENSG00000284773, NT5C1A, TRIT1, ZNF691, ZNF691-DT, SLC2A1, RNU6-880P, KDM4A, ENSG00000284989,
MUTYH, TESK2, ENSG00000288208, OSBPL9, ZFYVE9, PARS2, ENSG00000271618, EXTL2, SLC30A7, TAF13, AL356488.2, SCARNA2, KCND3, MOV10, RSBN1, AL137856.1, CERS2, SEMA6C, ENSG00000289288, PIP5K1A, AL358472.4, IL6R-AS1, KHDC4, RXFP4, CCT3,
AL365181.4, OR6N2, ENSG00000289141, AL596325.2, RGS5, ENSG00000272205, SFT2D2, GORAB-AS1, VAMP4, DARS2, CENPL, ENSG00000227181, LAMC1-AS1, ARPC5, C1orf21, C1orf21-DT, LINC01036, ENSG00000227240, GPR37L1, TMEM183A, ENSG00000224671, AL592146.2, SLC41A1, EIF2D, DYRK3,
DYRK3-AS1, TP53BP2, ENSG00000288999, ACBD3, PARP1, ENSG00000288674, SIPA1L2, ZNF695, PFKP, LINC00707, ENSG00000285988, USP6NL, CCDC3, SUV39H2, NEBL, ENSG00000231920, MASTL, YME1L1, WAC, ENSG00000254635, FZD8, ZNF248, ENSG00000236514, ENSG00000223910, ZNF488,
AGAP12P, ARHGAP22, HERC4, SYNPO2L-AS1, AC010997.5, AL391421.1, LOC642361, ENSG00000235924, KLLN, PANK1-AS1, FGFBP3, FGFBP3-AS1, SLC35G1, ZNF518A, AC021037.1, FRAT1, NDUFB8, ENSG00000255339, SFXN3, AL133387.1, CUEDC2, ENSG00000289744, ABLIM1, MCMBP, FAM24B,
C10orf88B, BCCIP, UROS, BNIP3, TUBGCP2, SIGIRR, CRACR2B, STIM1-AS1, TRIM3, TRIM66, RPL27A, LOC101928008, CTR9, HPS5, GTF2H1, ZDHHC13, LGR4, QSER1, HIPK3, FJX1, SLC39A13-AS1, SELENOH, ENSG00000254732, CCDC86, AP000777.2,
SCGB2A1, MTA2, TAF6L, AP001160.2, RNU2-2, PRDX5, TRMT112, LINC02724, ENSG00000269038, ATG2A, PCNX3, CCDC85B, YIF1A, AP000439.3, LINC02753, PDE2A, PDE2A-AS1, AP003119.1, TENM4, CTSC, LOC101929174, HPRT1P3, SRSF8, TMEM123, RAB39A,
FXYD6-AS1, AP004609.3, CENATAC, ENSG00000255121, HMBS, TBCEL, HSPA8, GRAMD1B, SLC37A2, EI24, ENSG00000240121, ENSG00000287698, DCP1B, AC005342.1, FOXM1, RHNO1, ENSG00000289105, TIGAR, FERRY3, RAD51AP1, CD9, C12orf57, RNU7-1, U47924.2, ENSG00000255356,
ERP27, AEBP2, FLJ13224, DNM1L, AC121338.2, TROAP, DNAJC22, ENSG00000257137, LINC00592, KRT74, CALCOCO1, COPZ1, RAB5B, LOC128125814, TSFM, AC108721.2, USP15, MIR6125, AC048341.2, SRGAP1, HMGA2, RAP1B, ENSG00000289173, CPSF6, LGR5,
ENSG00000257839, CRADD, CEP83, CEP83-DT, ENSG00000257847, LINC02453, SCYL2, DEPDC4, AC078929.1, CORO1C, IFT81, AC078880.1, RAB35, RAB35-AS1, CFAP251, OGFOD2, AC140118.1, ZNF891, ZNF10, ENSG00000256825, SAP18, MICU2, ENSG00000289217, RPL21, ENSG00000234772,
ENSG00000275294, ENSG00000230731, AL137060.3, SUGT1, SUGT1-DT, TDRD3, LMO7-AS1, TPP2, EFNB2, PCID2, DCUN1D2, LINC00452, EGILA, AJUBA, ZFHX2, STRN3, HEATR5A, HEATR5A-DT, ENSG00000258655, AL133163.2, LINC00639, NEMF, VCPKMT, SAMD4A, AP5M1,
EXOC5, RTN1, GPHN, MLH3, VASH1, TDP1, NRDE2, DGLUCY, DDX24, CCNK, CCDC85C, YY1, WARS1, DYNC1H1, TNFAIP2, ENSG00000259717, TEDC1, IGHD3-10, IGHD3-9, ENSG00000288730, ZNF770, EIF2AK4, RAD51, RAD51-AS1, CHP1,
PLA2G4D, STARD9, TUBGCP4, ZSCAN29, SPG11, TRIM69, ENSG00000260170, GALK2, RN7SL494P, AC026770.1, POLR2M, FAM81A, BNIP2, SNX1, SNX22, DPP8, FEM1B, ENSG00000260657, KIF23, KIF23-AS1, PARP6, NPTN, MIR6882, UBE2Q2, IREB2,
HYKK, CTSH, RNU6-380P, LOC128071545, ENSG00000259315, RGMA, STUB1, JMJD8, ENSG00000279136, AC120498.2, BAIAP3, TBL3, ENSG00000277602, SYNGR3, AC009065.5, ENSG00000259784, PPL, USP7, AC010654.1, RPS15A, SMG1, COQ7, COQ7-DT, UQCRC2, AC092119.2,
CDR2, PALB2, DCTN5, ARHGAP17, SLC7A5P1, ENSG00000288632, KIF22, PAGR1, CDIPT, CDIPTOSP, AC120114.2, CD2BP2, ENSG00000260219, PRR14, ENSG00000260899, KRABD5, LINC02167, LOC124900375, MPHOSPH10P1, ENSG00000261804, IRX5, ENSG00000289307, ENSG00000260650, CES4A, ESRP2,
ENSG00000260156, AP1G1, TMEM170A, ENSG00000261717, MON1B, USP10, AC105429.1, ZCCHC14, MIR5189, ENSG00000262294, GLOD4, MRM3, CAMKK1, SPAG7, LOC122526780, TEKT1, NEURL4, TNK1, NLGN2, ENSG00000181222, CCDC42, AC104024.4, MAPK7, BLTP2, LOC101927018,
AC022916.4, RPL23, SNORA21, MED1, WIPF2, ENSG00000291165, LINC00974, ENSG00000278954, RAB5C, ENSG00000267261, HSD17B1-AS1, TUBG2, PTGES3L-AARSD1, RUNDC1, PTGES3L, IFI35, RNU6-406P, ENSG00000267278, KANSL1-AS1, PNPO, ENSG00000234494, B4GALNT2P1, UTP18, SMG8, AC025048.1,
INTS2, TLK2, STRADA, POLG2, RGS9, PRKCA, PSMD12, SLC16A6, WBP2, TK1, AFMID, LGALS3BP, TBC1D16, RPTOR, P4HB, NDC80, METTL4, CBX3P2, PRELID3A, CEP76, TAF4B, TTR, RNF125, ENSG00000263917, ENSG00000265008,
CXXC1, MBD2, FECH, KDSR, KDSR-DT, PTGR3, ENSG00000266256, AC005379.1, ENSG00000248015, RPS15, APBA3, AC011498.1, FUT3, GTF2F1, ENSG00000214347, MIR6790, CRB3, ENSG00000269680, TIMM44, AC010336.8, OLFM2, ENSG00000213297, ZNF625, ZNF442, RNASEH2A,
C19orf53, AC008686.1, BRD4, ENSG00000167459, EPS15L1, ENSG00000279262, TMEM161A, ANKRD27, IGFLR1, ENSG00000279504, ZFP30, SPINT2, CATSPERG, PAF1, MED29, PSMC4, SERTAD3-AS1, AC011462.4, ENSG00000268034, MIR8077, ENSG00000267348, RTN2, IGFL2-AS1, SEC1P, AC011450.1,
PIH1D1, PRR12, PRMT1, ENSG00000269388, LINC01530, SPACA6, LOC122539214, ENSG00000250731, TMC4, U2AF2, ZFP28, ZFP28-DT, ZNF417, ENSG00000269476, ENSG00000269032, ADI1, LOC124907725, KIDINS220, E2F6, TRIB2, AC009486.2, HS1BP3, DNMT3A, HADHA, HADHB,
AGBL5-AS1, XDH, CRIM1, QPCT, ENSG00000252804, RNU6-775P, LOC100129434, FANCL, AC007250.1, PUS10, PEX13, USP34, PCBP1, ENSG00000235035, PAIP2B, WBP1, MOGS, AC005041.5, POLE4, ENSG00000186854, CIAO1, LMAN2L, MITD1, MRPL30, LINC01159,
NPHP1, LINC01823, VMA22, IMP4, AC097532.2, AC097532.3, MCM6, ORC4, CD302, AC009961.4, LINC02478, BBS5, ENSG00000251569, AC078883.2, AGPS-DT, NUP35, MIR1245A, MIR1245B, STK17B, SPATS2L, BZW1, BZW1-AS1, CLK1, AC064836.3, PLEKHM3,
KANSL1L, ATIC, AAMP, BCS1L, ZNF142, DNAJB2, LOC124907995, DIS3L2, ALPP, SAG, ENSG00000279218, DTYMK, SNRPB, CENPB, PANK2, ENSG00000229539, BFSP1, KIZ, THBD, CST1, NINL, FRG1BP, HM13, DUSP15, ACTL10,
UQCC1, DLGAP4-AS1, MANBAL, JPH2, SYS1-DBNDD2, AL162458.1, BCAS4, AL499627.2, TCFL5, ENSG00000231208, DNAJC5, MRPL39, IFNAR2, IFNAR2-IL10RB, HMGN1, ENSG00000237864, PRMT2, DGCR8, TUBA3GP, GUSBP11, ENSG00000290440, HPS4, SRRD, SLC35E4, SFI1,
PRR14L, FBXO7, RASD2, MYH9-DT, FOXRED2, MPST, KCTD17, RN7SL385P, MIR658, ENSG00000278948, L3MBTL2, EFCAB6, EFCAB6-DT, AL021391.1, GTSE1-DT, GTSE1, CELSR1, BRD1, TRNT1, BHLHE40-AS1, JAGN1, CRELD1, AC022007.1, GRIP2, UBE2E2,
ENSG00000272554, EOMES, OSBPL10-AS1, SCN11A, CSRNP1, ENSG00000223797, AC099541.1, CTNNB1, NKTR, ZNF35, P4HTM, LOC124909376, RBM15B, RRP9, POC1A, PHF7, AC121764.1, HESX1, PTPRG-AS1, SLC25A26, LOC124909397, ALCAM, ENSG00000242770, USF3, ARHGAP31-AS1,
SEMA5B, ENSG00000239523, LOC124909426, UBA5, ACAD11, AC080128.2, XRN1, PCOLCE2, LINC01998, RAP2B, MISO1, MYNN, RPL22L1, ECT2, PIK3CA, PIK3CA-DT, RPL29P34, USP13, TRA2B, ST6GAL1, FGF12-AS2, ENSG00000231770, PPP1R2, SENP5, ENSG00000289446,
DRC9, ENSG00000251535, ATP5ME, MYL5, APBB2, TMEM33, ENSG00000249771, ATP8A1, ENSG00000260519, SLAIN2, COMMD5P1, LNX1-AS2, MTHFD2L, AC093677.2, BTC, G3BP2, PKD2, INTS12, AC106892.1, PRSS12, SEC24D, MAD2L1, PRDM5, ANXA5, ENSG00000251526,
INTU, SCLT1, C4orf33, NOCT, SMARCA5, C4orf51, ENSG00000250622, AC084741.1, ING2-DT, TRAPPC11, RWDD4, AC106799.1, NSUN2, SRD5A1, FBXL7, AMACR, ENSG00000289791, NUP155, MIR3650, FBXO4, ENSG00000278734, ENSG00000248727, ENSG00000269961, AGGF1, ENSG00000285000,
ENSG00000254310, RPS23, RASA1, AC123595.2, ERAP1, EPB41L4A, MCC, YTHDC2, ZNF474, ENSG00000247311, PPIC, ENSG00000249996, IRF1, KIF3A, MATR3, DELE1, AC091962.1, CNOT8, RNF145, WWC1, NEURL1B, ENSG00000253445, SFXN1, B4GALT7, HNRNPAB,
ENSG00000289390, ENSG00000271727, AL162718.1, CDYL, RPP40, FARS2, LYRM4, SNRNP48, MAK, NEDD9, LINC02530, MYLIP, RNA5SP204, ENSG00000288851, ZSCAN26, ENSG00000276302, POLR1H, ENSG00000278773, TRIM39, HCG18, ENSG00000270604, APOM, BAG6, PPT2-EGFL8, LOC100507547,
ENSG00000285085, RNF5, AGPAT1, RNY4P10, ENSG00000289975, ITPR3, SPDEF, ANKS1A, MTCH1, TBC1D22B, TMEM217, TMEM217B, SAYSD1, KIF6, ENSG00000237947, TAF8, KLHDC3, MEA1, DNPH1, RUNX2, LMBRD1, SLC17A5, ANKRD6, NDUFAF4, COQ3,
PNISR, ENSG00000228506, PREP, ENSG00000286084, ARMC2, WASF1, KPNA5, CEP85L, SLC18B1, LOC124900217, TIAM2, SRP72P2, HNRNPH1P1, SFT2D1, LOC100289495, ENSG00000225981, GNA12, AP5Z1, EIF2AK1, UMAD1, ENSG00000283549, ENSG00000270593, AGR3, AHR, LOC101927609
